# PMC10969160__F1

Organism: Homo sapiens
Source: Harmonizome dataset PFOCR Pathway Figure Associations 2024
Set type: pathway
Association: protein-pathway associations extracted from figures in published literature
Measurement: association by literature curation

Summary of potential therapeutic targets (Pathway Figure Optical Character Recognition, )

Genes (15):
- APC (APC regulator of Wnt signaling pathway)
- BMI1 (BMI1 proto-oncogene, polycomb ring finger)
- CD44 (CD44 molecule (IN blood group))
- CTNNB1 (catenin beta 1)
- EGF (epidermal growth factor)
- HOXA5 (homeobox A5)
- LRP5 (LDL receptor related protein 5)
- LRP6 (LDL receptor related protein 6)
- MMP7 (matrix metallopeptidase 7)
- MTOR (mechanistic target of rapamycin kinase)
- NANOG (Nanog homeobox)
- SMO (smoothened, frizzled class receptor)
- SMYD3 (SET and MYND domain containing 3)
- SOX2 (SRY-box transcription factor 2)
- SUFU (SUFU negative regulator of hedgehog signaling)

Study: PMC10969160
Link: https://pfocr.wikipathways.org/figures/PMC10969160__F1.html
